Organism: Homo sapiens
Source: Harmonizome dataset Pathway Commons Protein-Protein Interactions
Set type: interacting protein
Association: protein-protein associations from low-throughput or high-throughput protein-protein interaction data
Measurement: association by data aggregation

Genes (217):
TMOD3, SCCPDH, MYH14, DTYMK, GNPAT, TBC1D4, CDK1, TSPAN8, SQOR, G3BP1, GCM1, RAB11A, CAPZA1, HLA-H, PLS1, ARHGAP1, RPL8, CHMP2A, RAC2, PHGDH, KRAS, RABL6, RALB, SPTAN1, ZNF746,
PGAM1, CD9, MRPL20, NSDHL, DYNC1I2, ACADVL, RAN, COPB1, PIGS, EPCAM, NACA, PKN2, TMEM109, CYTH2, SAR1A, FNTA, AKT1, KIF5B, PFKL, DSTN, ADD3, XPO1, AP3S1, STARD10, RALA,
HNF4A, ACSL3, MX1, ITGB1, SCP2, MYO1E, HLA-B, DYNC1H1, AP1B1, DIAPH1, AGPS, BZW2, EHD1, PDS5A, SRP54, ADD1, CUL3, GCN1, UCK2, DNMT3B, PTPN9, SLC25A3, VTA1, ARL1, RUFY2,
ESYT1, PRDX4, STXBP5, HSD17B4, ARF3, CYTH1, CNN2, TRIM28, TTC39B, POTEE, BAG3, ZC3H15, NSF, COPA, RAB6A, REPS1, CHMP4B, SEPTIN2, ACTB, CYFIP1, SGPL1, CTNNB1, PLEK2, SPTBN1, G6PD,
XPO7, NTPCR, ACSL5, LRRC59, AHNAK, HSDL2, CAPZB, SARNP, ATP1A1, SHC1, SRP72, LBR, SEC22B, CNOT9, TMEM33, FASN, SEPTIN11, NIPSNAP2, CDH1, AP2B1, TMOD2, CFL1, RRAS, IQGAP1, DBI,
SFXN1, KAT5, PTGES2, RHEB, LDHA, NAA15, LGALS4, MYH9, MYO18A, ARF4, ADAP1, ETHE1, PHLDB1, RPN1, EPB41L2, CEP126, VPS51, NIPSNAP1, CLIC1, PKM, CSE1L, TUBA1A, ACP1, HADHB, PLLP,
PPP1CA, DBN1, LGALS3, ITGA6, MARCKSL1, HADHA, SMPD1, TLN1, DRG1, ALDH1B1, MAPK1, TAGLN2, TPD52, SLC25A1, ITGB4, DYNC1LI2, MTFR1, EED, CLTC, CTNND1, SSRP1, ECPAS, EHD4, SRPK1, PHB1,
PDZD8, UBE2N, ASB13, RPN2, SNAPIN, ARHGAP8, B3GAT3, PITPNB, MKRN1, ERAP1, FAR2, TPD52L2, GAPDH, TPM3, HLA-A, NUDT4, LLGL2, FDFT1, KBTBD7, ACBD5, RANBP1, COPB2, SEPTIN7, SNX5, TFRC,
CYTH3, SEPTIN9, VSNL1, SRP9, ARCN1, DNM2, KPNB1, CPT1A, ARF6, LRPPRC, ARF5, SLC25A24, FANCI, AIP, PFKP, BZW1, SLC25A5

Set: DUSP23
dual specificity phosphatase 23.  (NCBI Entrez Gene Database, 54935)
Link: http://www.ncbi.nlm.nih.gov/gene/54935
